cellular senescence
Xenopus tropicalis, Gene Ontology annotations

A cell aging process stimulated in response to cellular stress, whereby normal cells lose the ability to divide through irreversible cell cycle arrest.

Identifier: GO:0090398
Parent terms: is a cellular process; part of cellular response to stress
Child terms with annotated genes: stress-induced premature senescence (1)
Aspect: biological process
Evidence codes: ISS sequence or structural similarity

Genes annotated directly (1):
- id2 (inhibitor of DNA binding 2): acts upstream of or within, ISS

Further genes annotated to more specific terms (1):
mapkapk5
